Transcription factor: VENTX (VENT homeobox)
Species: Homo sapiens
Database: ChEA3 tissue library, fibroblast
Content: genes co-expressed with the factor in samples of this tissue

Co-expressed genes (300):
AZU1 KY OR51E2 H2BC2P KIR2DL2 ZNF90P3 AC011515.2 ZGLP1 MARCKSL1P2 AC002314.4 ODAD1 NOX5 GPR137C ARGFXP1 NCKAP1L ZNF781 GPR4 CD6 H4C1 ADGRD2 TUBD1 ANKRD30B BAGE2 NPHP1 U91328.2
OR2T2 CDY3P MRPS17P1 ARGFX EFCAB12 DDX25 PLA2G4D LGR6 SLC1A6 SPATA32 RBMY2EP OR2B11 TMEM120B SLC24A4 NEK4 C20orf144 ATP5PD CTD-2369P2.10 RP11-231P20.6 SHF RP11-285M22.2 ZNF500 PCDHGB8P GREB1 PRNT
CCDC24 GTF2IRD2 AC098614.2 H2BC3 TSPY6P OR51F2 ATG16L2 ST8SIA1 RP11-1217F2.9 PLCD4 TMEM235 TSPAN10 KLHL2 KRT71 KIAA0586 AMT CICP9 SLC28A2 TTI2 SEC22A OR2Q1P CHAF1B TOR3A ZNF835 AL354828.1
DACT3 NUGGC ACSF2 ISCA1 GSG1L2 CCL28 SSTR4 H2AC12 SLC11A1 REXO1L11P OR10H2 CAPZA3 ANGPT2 H3P4 FAM197Y4 OR9Q2 PPP1R1AP2 LAIR1 ERVW-2 DEFB4A KRTAP12-3 POMZP3 VN1R4 OR10J8P KRTAP10-2
H2BC20P ENPP7P8 PTCH2 E2F3P2 RP11-26H16.4 OR1D3P ODAPH TSPY2 SPIB H4C13 DNAL1 CICP1 SLC16A10 SYT13 OR7D2 GPR31 TMEM130 RP11-301G19.2 MTCYBP24 ZSCAN5A F9 TMEM248P1 AC090283.3 ZFR2 ACOXL
DUX4L45 PSPN OR13C1P H4C9 RP11-497H16.5 RP11-62G11.1 LCE1C DAGLB RP11-403B2.3 HEMK1 ELAPOR1 NPAP1P3 OSBPL10 H4C15 RP11-473P24.2 RP11-47A17.2 LCE3E CDY19P PRELID1P2 TXK H4C12 RP11-354K4.1 PRDM12 RP11-572H4.1 RP4-738P15.4
AC111200.2 C5AR2 RP11-515C16.1 CUBNP3 LORICRIN RTCA LASP1NB ZNF277 IGSF6 H2AC7 RIMBP3 PRR20A PRR20B PRR20D PRR20E OR4F16 OR4F29 VTI1A ABC12-47964100C23.1 NPIPB6 SLC25A1P3 NUP210P1 ZNF623 RAB37 ADGRF1
H4C16 WDR31 REG3G ZNF556 FMO8P OR6C7P PPY2P OR51K1P GTF3C5 H4C2 PTCH1 AC018865.5 CUBNP1 TRBV12-2 H3C13 RP11-358N4.3 OR13C9 MS4A2 TCF23 SULT1C2 PRMT7 REXO1L9P DAND5 PKD1L2 GGT6
PRRG4 TRBV5-5 OR2M3 RP11-566K19.12 CCL16 ADGRF5P2 KIR2DS4 HAMP KRTAP10-6 RP11-793H4.1 D2HGDH TCF7L1 H4C8 AC135999.2 CTD-2335L22.6 OR7E1P TMEM266 H2AC4 AC009947.5 ALDH8A1 S1PR3 H4C11 RP11-814M22.2 DCX IGLVI-56
MROH8 EHMT1 AC016696.1 OR5AK1P MARK2P12 RP11-388E23.4 ANKS1B RP11-5P18.11 FAM90A23 AC023274.4 USE1 CTD-2351A8.1 DDX19A SGSM2 ASB18 CDY10P RP11-153F5.3 AQP7P2 ICA1L OR8B4 TRAV2 NDRG3 RP13-198D9.4 MTATP6P23 INTS10
RP3-437C15.2 RP11-349A22.3 OR7E41P OR5AH1P SIAE BNIP3P34 KIF6 ACTR3BP1 MTCYBP1 ZAR1L RP11-419N10.6 MIGA1 ZNF382 C3orf70 KIR2DL5B CTC-281F24.3 AQP12A SALL4P1 FAM27E2 CTD-3020H12.3 XYLT2 SLC29A4 RP11-267C16.2 ZNF383 GOLGA8R
RP11-492C2.1 ZNF3 DUXAP2 WDR95P PTGIR H2BC11 ZSWIM1 BARHL1 FGF18 H4C5 FYTTD1P1 OR2E1P RP11-691F15.1 RPS6KA5 APOC2 OR5D3 IGKV1D-37 KRTAP13-3 CATSPERG USP17L13 AC073135.4 MAPK12 H2BC19P LNX2 ANKRD13D
